# actin filament bundle retrograde transport

Organism: Homo sapiens
Source: Gene Ontology annotations
Aspect: biological process
Evidence codes: ISS sequence or structural similarity

A process of actin filament bundle distribution that results in the arrangement of actin filament bundles from the periphery toward the interior of the cell.

Genes annotated directly (1):
- SHTN1 (shootin 1): involved in, ISS

Identifier: GO:0061573
Parent terms: is a actin filament bundle distribution
